acromesomelic dysplasia, Hunter-Thompson type
Xenopus laevis, Alliance of Genome Resources disease annotations

An acromesomelic dysplasia that has material basis in mutation in AMDH gene which results in normal axial skeleton but fused bones in the located in hand or located in foot.

Identifier: DOID:0080051
Synonyms: acromesomelic dysplasia 2C; acromesomelic dysplasia 2C, Hunter-Thompson type; AMD2C; AMDH
Parent terms: is a autosomal recessive disease; is a acromesomelic dysplasia
Evidence codes: IEA electronic annotation

Associated genes (2):
- gdf5.L (growth differentiation factor 5 L homeolog): implicated via orthology, IEA based on GDF5 (Hsa)
- gdf5.S (growth differentiation factor 5 S homeolog): implicated via orthology, IEA based on GDF5 (Hsa)
